Transcription factor: CCDC169-SOHLH2 (CCDC169-SOHLH2 readthrough)
Species: Homo sapiens
Database: ChEA3 tissue library, lung
Content: genes co-expressed with the factor in samples of this tissue

Co-expressed genes (300):
KRT8P51, RPL17P43, RPL23AP94, RP11-305F5.2, RP11-815I9.5, RP11-707M1.1, PRDX2P4, RPS15AP16, RP11-390G14.1, RPL7L1P1, AC092664.1, RP11-161H23.8, RP11-812I20.2, CDC42P2, CTD-2015H6.2, RP11-316E14.2, AC068491.3, SDCBPP2, BTF3P9, NPFFR2, AC006153.3, PAK1IP1, RP11-79P5.3, VN1R83P, SNRPCP5,
PNPT1P1, RPL5P11, NUP35, NKX2-8, TOMM20L, STEAP1B, PSMD14, LSP1P1, VDAC1P1, PSMG1, PPIAP3, CHCHD2P2, RP11-313M3.1, PSMC1P3, MRPS9, LHB, RP11-466F5.3, PMF1-BGLAP, NPM1P12, ANKRD39, SAAL1, XXBAC-BPGBPG34I8.1, RP5-1189B24.1, MTERF3, AGPS-DT,
RP11-713C19.1, IGKV1OR1-1, OR51B3P, DASS-161H22.6, ATP5MC2P4, NHP2, RP11-589M4.2, ACTRT3, ACRV1, UBBP2, RFC2, RP11-642D6.1, HMGN2P25, CDKN3, HMGN1P26, EIF3M, LIPT2, KRT18P63, PSMD12, MRPL15, RP11-5A11.2, MBD3L1, TTC1, RPL23AP69, AIMP2,
NOL7, PTTG1, CHAC2, PPIA, RPS3AP41, CTD-2315A10.1, OR7E11P, AC007229.3, PDCD2L, TXNDC9, ANAPC10, RP11-231P20.5, MYPN, RP11-397E7.1, BORCS8-MEF2B, KRABD1, RPS18P6, MTCO2P2, DCAF13, RP11-446E24.4, SLC25A5P2, MRPL39, BCS1L, MRPL21, SKA3,
RPF2, SURF2, SSBP1, RPL7P44, MRE11P1, SLIRP, MTCO3P31, RP1-28C20.1, CTD-3105H18.5, LMAN2L, MTCO2P23, TRMT11, BCL2L12, PSMA7, NIFK, ZNF593, RP11-274J15.2, NOP16, SBDSP1, CSTF2, CTD-2140B24.4, RMND1, ISL2, CYCS, RP11-132G19.3,
AC007790.4, MTX2, C11orf98, YJU2, GLYAT, CLPB, RP11-713H12.2, DDX31, CTC-487M23.8, RPL30P4, NDUFA8, KCNE2, CCNB1, TOP1MT, BCCIP, PSMB1, EBNA1BP2, ZNRD2, H2AZP4, RP11-829H16.2, MRPL38, RPP21, RHEBL1, AK6, METTL5,
NOSIP, GRPEL1, CTB-60B18.10, MRPS30, TIMM21, WDR18, DCUN1D5, RP11-158M2.6, PSMC1P1, RP11-391L3.5, EIF6, CTD-2583A14.10, POLD2, CDC20P1, PRELID1P3, DNAJC17, RUVBL2, MRPS10, B9D1, OR5H6, GAD1, GNL3LP1, PSMC6, NDUFC2-KCTD14, TSTD3P,
SF3A3, CCNB2, SNRPC, VTA1, MPHOSPH10, AURKA, TP53TG5, PSMD8, ATPSCKMT, POLR1C, COX5B, FARSB, PSMB3, EXOSC3P1, RPL7P47, UCHL3, TP53RK, HRC, FAM27B, RP4-614C10.1, ECE2, OTUD6B, SNRPEP5, CDK7, RP11-111K18.1,
ETF1P3, MRPL19, CKS2, DNAJC2, PSMA2, ABCA17P, UTP18, PSMC3, ZNF603P, FAM185A, BYSL, MSL3B, HMGN1P10, ALG8, PRELID1, TAF12, RP11-445P17.6, ZC3HC1, PTRH1, MED8, SDHDP1, TRMT61B, RP11-136C24.3, UPF3B, PHOSPHO2,
TMEM177, PSMC1, COMMD1, NME1, GEMIN2, EXOSC3, NTAQ1, TEKT4P2, AC006538.4, VPS41, ACOX2, H2AZ1, MTND3P25, CALM2, AC007228.8, DGUOK, MRPS7, RP11-281O15.7, DDX39A, FXNP1, RP13-444K19.1, NDUFAB1, RP11-178C3.6, NDUFAF7, TIMCC,
RPP40, POP7, RPS6P7, RP11-366M4.15, FOSL1, EMG1, HBS1L, TGDS, NUDT1, RGS20, RP11-252P18.1, EIF2S1, PSMB2, GPHB5, MRPL2, EXOSC7, RFC3, RBMX2, RPL7P8, MRPL58, HMGB1P46, DNAJC11, NXNL1, EEF2KMT, PTRH2,
MRPL13, CCDC124, ECI2, FKBPL, RP11-659G9.1, TMEM267, CCDC167, BIK, RP11-550C4.4, NMT1, RP11-33A14.3, SNRPCP2, BNIP1, PWP2, BZW2, RP11-510I6.2, TRMT6, RP11-434J24.2, APTX, PPIAP21, RIOK1, CCER2, H2AC10P, HSPA8P16, MRPL32
